Gene set: GOBP_MEIOTIC_CELL_CYCLE_CHECKPOINT_SIGNALING
Species: Mus musculus
Database: MSigDB 2026.2.Mm, GO biological process
Description: meiotic cell cycle checkpoint signaling
Exact source: GO:0033313

Members (11):
Hormad2, Chfr, Nsun2, Hormad1, Zfy2, Ttk, Hus1b, Zwint, Rad1, Trip13, Hus1
